Thomsen and Becker disease
Homo sapiens, GenCC gene-disease validity submissions

Identifier: MONDO:0009710

Genes (1):
- CLCN1 (chloride voltage-gated channel 1): supportive (autosomal dominant, Orphanet) PMID:20301529
